# sister cell division timing asynchrony reduced WBPhenotype:0002369

Organism: Caenorhabditis elegans
Source: WormEnrichr library RNAi Phenotypes WormBase 2018
Set type: genes associated with a phenotype

Genes (80):
- arx-1 (Actin-related protein 3)
- cbp-1 (Protein cbp-1)
- cbp-2 (histone acetyltransferase)
- cdk-8 (Cyclin-dependent kinase 8)
- ceh-13 (Homeobox protein ceh-13)
- ceh-43 (Homeobox domain-containing protein;Homeobox protein ceh-43)
- cogc-2 (Conserved oligomeric Golgi complex subunit 2)
- cpt-2 (Calponin-homology (CH) domain-containing protein;Choline/carnitine acyltransferase domain-containing protein)
- cul-1 (Cullin-1)
- ddx-23 (putative ATP-dependent RNA helicase DDX23)
- die-1 (C2H2-type domain-containing protein)
- dpy-22 (Mediator of RNA polymerase II transcription subunit 12)
- dpy-28 (Condensin complex subunit 1)
- dsh-2 (DiSHevelled related)
- efl-1 (E2F/DP family winged-helix DNA-binding domain-containing protein)
- egl-18 (Putative transcription factor egl-18)
- egl-27 (Egg-laying defective protein 27;GATA-type domain-containing protein)
- epc-1 (Enhancer of polycomb-like protein)
- F57C9.4 (C2H2-type domain-containing protein)
- frg-1 (Protein FRG1 homolog)
- gei-17 (E3 SUMO-protein ligase gei-17)
- grh-1 (GRHL1/CP2 C-terminal domain-containing protein;Grainyhead-like protein 1 homolog;Grh/CP2 DB domain-containing protein)
- gsk-3 (Glycogen synthase kinase-3)
- ham-1 (Stork-head box protein ham-1)
- hat-1 (Histone acetyltransferase type B catalytic subunit)
- hlh-2 (Helix-loop-helix protein hlh-2)
- ifa-1 (Intermediate filament protein A;Intermediate filament protein ifa-1)
- K12C11.1 (Peptidase M24 domain-containing protein;Xaa-Pro dipeptidase)
- kin-19 (Casein kinase I isoform alpha)
- lag-1 (Suppressor of hairless protein homolog)
- leo-1 (RNA polymerase-associated protein LEO1)
- let-526 (ARID domain-containing protein)
- lex-1 (Tat-binding homolog 7)
- lin-23 (F-box domain-containing protein;F-box/WD repeat-containing protein lin-23)
- lin-40 (DIOX_N domain-containing protein;ELM2 domain-containing protein)
- lit-1 (Serine/threonine kinase NLK)
- mdt-11 (Mediator of RNA polymerase II transcription subunit 11)
- mex-1 (C3H1-type domain-containing protein)
- mex-6 (Zinc finger protein mex-6)
- mom-2 (Protein mom-2)
- mom-5 (Protein mom-5)
- mpdu-1 (Mannose-P-dolichol utilization defect 1 protein homolog)
- myrf-1 (Myelin regulatory factor homolog 1, N-terminal)
- mys-2 (Histone acetyltransferase)
- nhr-25 (Nuclear hormone receptor family member nhr-25)
- nob-1 (Homeobox protein nob-1)
- npp-2 (Nuclear pore complex protein Nup85)
- pal-1 (Homeobox protein pal-1)
- par-2 (RING-type domain-containing protein)
- par-6 (Partitioning defective protein 6)
- pes-1 (Forkhead box protein pes-1)
- pfd-1 (putative prefoldin subunit 1)
- pie-1 (Pharynx and intestine in excess protein 1)
- plp-1 (Transcriptional activator plp-1)
- pop-1 (Protein pop-1)
- rbm-39 (RRM domain-containing protein)
- ref-1 (Regulator of fusion ref-1)
- rnp-7 (U1 small nuclear ribonucleoprotein 70 kDa)
- rps-9 (Small ribosomal subunit protein uS4)
- scly-1 (Selenocysteine lyase)
- sel-8 (Protein lag-3)
- skn-1 (BZIP domain-containing protein;Protein skinhead-1)
- sknr-1 (BZIP domain-containing protein)
- skr-2 (Skp1-related protein)
- smo-1 (Small ubiquitin-related modifier)
- snfc-5 (SWI/SNF Subunit INI1 DNA binding domain-containing protein)
- sptf-3 (Specificity protein transcription factor 3)
- src-1 (Tyrosine protein-kinase src-1)
- srpa-72 (Signal recognition particle subunit SRP72)
- swsn-3 (HMG box domain-containing protein)
- syf-2 (Pre-mRNA-splicing factor syf-2)
- tads-1 (Replication termination factor 2)
- tbp-1 (TATA-box-binding protein)
- tbx-33 (Putative T-box protein 33)
- ubc-9 (SUMO-conjugating enzyme UBC9)
- unc-62 (Homeobox protein unc-62)
- vps-37 (VPS37 C-terminal domain-containing protein)
- W06E11.1 (RNB domain-containing protein)
- wrm-1 (Armadillo repeat-containing protein wrm-1)
- ykt-6 (synaptobrevin family protein)
